Organism: Candida parapsilosis CDC317
Source: Gene Ontology annotations
Aspect: biological process
Evidence codes: IDA direct assay

Genes annotated directly (2):
- MNX1: acts upstream of or within, IDA PMID:21474535
- MNX2: acts upstream of or within, IDA PMID:21474535

GO term: phenol-containing compound catabolic process
The chemical reactions and pathways resulting in the breakdown of a phenol, any compound containing one or more hydroxyl groups directly attached to an aromatic carbon ring.
Identifier: GO:0019336
Synonyms: phenol-containing compound breakdown; phenol-containing compound catabolism; phenol-containing compound degradation
Parent terms: is a catabolic process; is a phenol-containing compound metabolic process
